Organism: Mus musculus
Source: miEAA, miRTarBase mature

microRNAs (3):
mmu-miR-181a-5p, mmu-miR-30e-5p, mmu-miR-324-3p

microRNA set: Gigyf2
